Organism: Homo sapiens
Source: ChEA3 tissue library, circulatory
Content: genes co-expressed with the factor in samples of this tissue

Co-expressed genes (300):
ANKZF1, ZNF211, FAM219B, SH3YL1, AHSA2P, AF011889.5, CFAP44, FER1L4, SERGEF, SDHAP1, ZNF226, YPEL4, RGPD8, SUMF1, ZNF607, ZNF84, ZNF248, STXBP5, IFT172, MKRN5P, CEP250, INVS, ELP2, ZNF528, RPL23AP82,
ZNF160, NADSYN1, PPFIA4, GOLGA2P7, AUH, ZNF671, TP53BP1, MZF1, WDR19, TTC23, BLTP1, TMEM243, KLHDC2, ZNF236, PLA2R1, BTAF1, SPAG4, MKRN1, CHD6, TUT7, IL10RB, OSBPL2, SPG11, RSRP1, ANKRD27,
ZNF514, ERCC6, ZSCAN26, BBS9, NPIPA1, KLHL36, CLTCL1, PMS2P3, DCDC2B, ZNF407, MTMR3, DYNC2H1, ETFDH, TAS2R19, NR2C1, ZNF417, OR7E13P, NBPF15, TCP11L2, ZNF343, FAM185A, ZNF767P, USP9X, DHX32, CLK3,
DOP1A, CCDC93, FBXL2, ZSCAN20, LAMB2, AC004945.1, SLC27A1, ZNF12, RUFY1, GOLGA8B, ZSCAN23, TTLL3, ZNF841, MLH3, RBM5, ZNF133, RYK, ZNF132, HEMK1, ZRANB1, AGAP1, DHX40, RP11-635N19.2, DSE, LINC00680,
ACAD11, ZFYVE9, ARFRP1, RP11-317B17.4, PTPRS, TSC1, LONRF1, AC006994.1, RUFY3, CNST, ZNF805, ADAM20P1, NBEAL1, NBAS, RAB40A, AC003989.4, SNX30, CYP2R1, AC003989.3, DMXL1, KLC1, SH3GL1P2, EZH1, CDHR5, TRAF5,
GTPBP2, SLC66A3, NFATC4, CLK4, ALG1L2, RP11-5N19.3, AP1G2, RP11-454P7.3, ARHGEF25, ZNF449, TRIM17, RP11-274B21.1, CATSPERE, CALCOCO1, WDR41, AP004289.1, IFT140, MIB2, FTH1P24, RP13-1056D16.2, ANKRD36C, RLF, VPS13A, ZNF140, AP000347.2,
ARAP1, ARHGAP21, NPHP3-ACAD11, MIA3, IQUB, ERCC6L2, AHNAK2, ENPP7P10, TAS2R31, TBC1D19, IGIP, WDR27, ANKRD36, RP13-36G14.3, TEP1, URI1, NPIPB15, RP11-956A19.1, RP11-252A24.2, FTH1P25, ZNF83, MICAL1, UBR5, POT1, DCAF6,
FAM193B, ZNF846, AMT, TRPC5, PLEKHG6, UPP2, SYNE1, APLF, TRMT11, VPS8, RP11-553D4.2, INTS10, FYRD1, SNX33, CTD-2540L5.9, UBR2, EDRF1, GOPC, ABCA1, SIAH1, RP11-673D15.8, CCDC142, AC084219.2, RP11-474D14.2, CCDC127,
GPR135, RP11-263K4.1, RP4-700A9.1, RBM4B, IGBP1, SETX, ZSCAN29, PHF3, KDM5A, FBXO38, RP11-39E3.5, ZFP28, USP40, SMLR1, ECPAS, ZNF460, P4HA2, ZXDC, GUSBP4, ENPP7P12, CPLANE1, HECTD1, RP11-212D19.5, RRP8, CCDC57,
BLID, DST, ADAM20, ZNF845, OR13D3P, RP11-353N4.5, CRY2, RP11-407P18.1, HERC1, SUPT3H, CCDC149, DPYD, PRPF40B, CAPN3, RAB11FIP1P1, RNF170, ZNF25, ZNF525, WDR48, RP11-603K19.1, ABCB6, TRAPPC11, SMG1P6, TAS2R50, SERAC1,
GUSBP9, PHB1P19, ETAA1, NDUFA9P1, ZNF839, SBF2, MTCL1, RPS3P2, ZNF197, RIMKLBP2, TAS1R3, ASCC3, OR1L4, TBC1D29P, ZNF875, PRR13P1, IFT74, ANKRD6, TAS2R20, OGT, ZNF606, BIRC6, DIP2C, ZNF616, RP11-822E23.6,
PLA2G6, RP4-777O23.3, TYSND1, DZIP1L, THADA, KRT18P5, ENPP7P1, MARCKSL1P1, RP11-162G10.1, CHCHD4P5, MXI1, ALKAL2, ZNF577, GFOD3P, ISCU, P4HA1, GPRASP2, ECHDC2, ZNF558, CTSF, ALMS1, RP11-486G15.1, FDX1P1, SLC9D1, MDH1B

Transcription factor: ZNF337 (zinc finger protein 337)
